sensitive to tryptone
Schizosaccharomyces pombe, PomBase single-locus phenotype annotations

A phenotype observed in the vegetative growth phase of the life cycle in which cells show increased sensitivity to tryptone. Cells stop growing (and may die) at a concentration of tryptone that allows wild type cells to grow. Tryptone is a mixture of peptides produced by digestion of casein with trypsin.

Identifier: FYPO:0002866
Synonyms: hypersensitive to tryptone; sensitive to tryptone during vegetative growth
Parent terms: is a increased sensitivity to chemical during vegetative growth

Genes whose perturbation gives this phenotype (1):
- ura4 (orotidine 5'-phosphate decarboxylase Ura4): ura4delta (deletion, cell growth assay) PMID:23555823
